# venous endothelial cell differentiation (GO:0060843)

Organism: Mus musculus
Source: miEAA, GO Annotations indirect mature

microRNAs (8):
- mmu-miR-139-5p
- mmu-miR-146a-3p
- mmu-miR-146a-5p
- mmu-miR-146b-5p
- mmu-miR-34a-3p
- mmu-miR-34a-5p
- mmu-miR-34c-5p
- mmu-miR-380-3p
